# granulocyte colony-stimulating factor receptor binding

Organism: Rattus norvegicus
Source: Gene Ontology annotations
Aspect: molecular function
Evidence codes: IBA biological aspect of ancestor; ISO sequence orthology

Binding to a granulocyte colony-stimulating factor receptor.

Genes annotated directly (2):
- Ceacam1 (CEA cell adhesion molecule 1): enables, ISO
- Csf3 (colony stimulating factor 3): enables, IBA; ISO

Identifier: GO:0005130
Synonyms: G-CSF receptor ligand; GC-SF receptor ligand; granulocyte colony stimulating factor receptor binding
Parent terms: is a cytokine receptor binding; is a growth factor receptor binding
